Organism: Rattus norvegicus
Source: miEAA, GO Annotations indirect mature

microRNAs (2):
rno-miR-29b-3p rno-miR-34a-5p

microRNA set: endothelial cell morphogenesis (GO:0001886)
